Organism: Homo sapiens
Source: Harmonizome dataset COMPARTMENTS Text-mining Protein Localization Evidence Scores
Set type: cellular component
Association: protein-cellular component associations from automated text-mining of biomedical literature
Measurement: association by text-mining

Genes (260):
LAMB2, LAMB3, LAMC2, NID1, COL7A1, COL17A1, FN1, LAMA4, ITGA6, LAMA3, PHYH, ITGB4, LAMA1, LAMA5, LAMA2, ITGA3, TNC, DAG1, NID2, MMP2, FBLN1, FBLN2, MMP7, LAMB1, CD151,
ITGA7, BCAM, MMP14, SEBOX, CDH1, RPSA, MMP9, ITGB1, CD44, MMP1, LGALS3, LAMC1, TINAGL1, BMP1, WARS1, KRT14, MMP19, MMP10, THAP2, FLG, CD79A, IVL, ECM1, FBN1, AKT1,
PINX1, OCIAD1, KRT5, FGF7, EGFR, ITGB8, MMP3, TGFB1, CD9, MMP8, KRT3, KRT10, MRPS21, TIMP2, DST, SDC1, DSG3, KRT13, ITGB7, ITGA1, ITGB6, FDCSP, TLL1, PXN, GPC1,
DSG1, SDC4, MMP26, PCOLCE2, KRT12, THBS1, MMP13, LAD1, ITGA2, TMSB4X, TIMP1, CTSF, ITGB2, EPSTI1, ERBB2, LACRT, TIMP3, FSCN3, DCN, TLL2, FSCN2, PLAU, SDC2, CD81, MET,
RAC3, RAC1, PLG, DSC1, CDH2, EBAG9, CDC42, MGAT3, SOX17, FSCN1, PBK, AMTN, PKP1, PRAMEF12, NTN1, VCL, SFN, ODAM, LYPD3, GJA1, REG3A, GATA6, SRC, RUNX2, MMP12,
COL4A1, AQP5, MIR100, IL1B, SDK1, FGF2, ITGB3, SLC25A29, CNTN4, EPHA2, AMELX, PDE8A, SHH, AMELY, GPC2, CD82, CDH5, PLEC, TOX4, HOXD3, JUN, MED10, KRT8, BHLHE23, ZNF135,
INS, TIE1, HRAS, VEGFA, ITGAV, UTRN, MIRLET7C, ITGA5, MUC5B, CST3, NGF, NDUFC2, IL12RB2, LOX, ASB14, BGLAP, LRPAP1, ADAT2, HGF, TAC3, ACHE, TM4SF5, TP53, FYN, QRSL1,
ATR, KRT1, HBA1, BTC, SFTPC, HBA2, LGALS3BP, LORICRIN, JAG1, RRAS, SLC9A1, CDKN2A, SMAD2, PLAT, MATN2, FUT8, SPARC, ABCG2, SOX10, RFXANK, PTPRO, GLIS2, MUSK, IGFBP5, LMNB1,
DMD, SLN, FGF3, VCAN, BAG1, NPHS1, COL4A5, TFRC, MAPK14, DOCK1, CD163, IGHV3-30, ENO1, SI, CITED1, GNPDA1, MRPL49, GDF11, MSX1, KCNJ10, BHLHE22, ALDH1A2, MCM8, B4GALT6, NUCLEOLIN,
TNS1, SHC3, TSPAN8, FBN2, DSP, CXCL14, CHRD, SEMA7A, CITED2, VEGFC, VPREB1, MSX2, GATA4, FGF4, BMP6, SLC22A2, STYK1, SRRM1, PTGS2, B3GAT1, FAP, MS4A1, SCGB1D1, LGALS7B, EREG,
BAZ2A, MED28, FGFR3, MMP16, SMC3, MMP20, EDA, GMNN, ACTN4, CTSS

Set: laminin complex
A large, extracellular glycoprotein complex composed of three different polypeptide chains, alpha, beta and gamma. Provides an integral part of the structural scaffolding of basement membranes. (Gene Ontology, GO_0043256)
